Organism: Homo sapiens
Source: Enrichr library BioPlex 2017
Set type: proteins that physically interact with the named protein or belong to its complex
Resource: http://bioplex.hms.harvard.edu/

Genes (44):
- ARID4A (AT-rich interaction domain 4A)
- DHRS4 (dehydrogenase/reductase 4)
- CALML5 (calmodulin like 5)
- ACADVL (acyl-CoA dehydrogenase very long chain)
- TPM2 (tropomyosin 2)
- SELENBP1 (selenium binding protein 1)
- SAP30 (Sin3A associated protein 30)
- ZMYM6 (zinc finger MYM-type containing 6)
- BAHCC1 (BAH domain and coiled-coil containing 1)
- RBBP7 (RB binding protein 7, chromatin remodeling factor)
- HDAC1 (histone deacetylase 1)
- SAP130 (Sin3A associated protein 130)
- ACOX1 (acyl-CoA oxidase 1)
- FOXK1 (forkhead box K1)
- SERPINA3 (serpin family A member 3)
- SAP30L (SAP30 like)
- SUDS3 (SIN3A corepressor complex component SDS3)
- ARID4B (AT-rich interaction domain 4B)
- CST6 (cystatin E/M)
- CALML3 (calmodulin like 3)
- NDRG1 (N-myc downstream regulated 1)
- HDAC2 (histone deacetylase 2)
- GM2A (ganglioside GM2 activator)
- BRMS1L (BRMS1 like transcriptional repressor)
- FOXK2 (forkhead box K2)
- SERPINB4 (serpin family B member 4)
- TYMP (thymidine phosphorylase)
- SIN3A (SIN3 transcription regulator family member A)
- LCN2 (lipocalin 2)
- RAB25 (RAB25, member RAS oncogene family)
- SIN3B (SIN3 transcription regulator family member B)
- IGKC (immunoglobulin kappa constant)
- S100A9 (S100 calcium binding protein A9)
- BRMS1 (BRMS1 transcriptional repressor and anoikis regulator)
- S100A7 (S100 calcium binding protein A7)
- SQOR (sulfide quinone oxidoreductase)
- ING2 (inhibitor of growth family member 2)
- IVL (involucrin)
- RBBP4 (RB binding protein 4, chromatin remodeling factor)
- APOD (apolipoprotein D)
- ING1 (inhibitor of growth family member 1)
- TNRC18 (trinucleotide repeat containing 18)
- XRCC4 (X-ray repair cross complementing 4)
- S100A2 (S100 calcium binding protein A2)

Set: FAM60A
